Organism: Homo sapiens
Source: Enrichr library Rummagene signatures
Set type: gene sets mined from supplementary tables of open-access papers
Resource: https://rummagene.com/

Labelled down (576):
PLEKHG4 SRGAP3 KCNH6 TSPYL6 SLC7A7 WNT8A TREM2 TRIM58 IFIT2 LILRA6 GNG11 CACNG6 FRAS1 CEACAM5 GLI2 F9 SST CEP85L HHAT RFPL4AL1 TGFBI PSG9 GRM8 DLEC1 FNDC1
PLS3 CHST1 SIGLEC11 ATP8B4 PNMA2 DMRT3 PTGS2 UGT2B10 SPAG9 PLCH2 PLSCR1 KIF6 ZP2 PHLDA3 PAX7 REG4 CTSO PDGFRB GBP3 OR51E2 SNTG2 KLHL1 GMCL2 GABBR2 OR3A1
PIGR LOXL4 TRMT9B HECTD2 MECOM PRR14L RPRM SERTAD4 DPY19L3 SCGB1A1 SEMA3A CNTNAP3C FAM81B COX7A1 CNN1 B3GNT3 POF1B TENM4 TRHDE SAMHD1 SALL3 HHEX TENM1 MORC4 CLEC4G
OLAH PSG6 SKAP1 LCN6 STXBP6 CCN2 ADAMTS20 EFEMP1 LILRB2 IFI44 TAS2R42 RASSF9 TRANK1 GALNT12 PLA2G2A ETS2 NUDCD2 RFPL2 GPX7 PLXNC1 HLA-DQB2 MMP3 GRIN3A UBASH3B MX1
ARMCX4 GABRR1 IL13 TRPA1 ADH7 CNGA1 PNMT HYAL1 TIMP1 CRTAC1 DLX4 SH2D1A NUP62CL MICA MPPED2 BTC DNAJC5G PPARGC1B CEACAM7 TMEM71 DEFB103A SOX2 SH3BGRL2 CCL18 LAYN
ITLN2 ITSN1 ATF7IP2 LAMB1 AHR HKDC1 OOSP2 FOXD1 SLC13A1 ELOVL2 TIGD4 GRM1 MAP3K20 HOXB6 RNF217 ZCCHC18 FGR FEZ1 HS3ST5 MUC15 PCDHB1 KL KLHDC8A GNG3 EPGN
ARMCX3 CKMT1B UNC45B ANO1 QPCT SH3GL2 FGF14 TMEM130 IGFBP7 RNF152 LEFTY2 FERMT1 MAP1LC3A JCAD CCL3L1 SRGN SEMA3C SLC28A3 RGS1 LRRIQ1 SUSD4 BEX2 EPHX4 XCL1 CHD5
SIMC1 PF4V1 BANF2 PHF11 ABCC8 DZIP1L TLL2 H2BC1 RFPL4A ZMAT1 PCDH17 PRDM16 ASB5 CPVL DNAAF9 DLGAP1 CDH10 KRT222 HLA-DMB UGT2B15 ARRDC4 DDC WFDC1 TLR4 TMEM119
NUDT8 SERPINA7 DCBLD2 STAC TENT5D MICB N4BP2L1 UGT2B28 SFRP1 GNG4 DACH1 ABCA1 MOCS1 CNTNAP4 ECHDC3 APOBEC3H EDNRB ADAMTSL3 LCA5 IL4R CRTC3 SLFN11 APOBEC3F ARMCX5 BEND6
ADGRF1 RFTN1 MARK1 FGF17 KCNJ18 SLC35D3 NELL2 LILRA3 SLCO1B3 SI NEURL1 CPA6 TMEM178A KCNE3 IFIT1B ATP6V1C2 IL1RAP LPCAT2 ECRG4 PCDH8 S100A9 PLEKHH2 NPAS4 TMEM121B ROR2
NMI STAT6 AIPL1 CEACAM6 TLR8 RTN4RL2 GBP1 TAC1 CLIP4 TIMP3 SIGLEC16 CHST8 LILRB5 FREM1 KCNH8 ASPHD2 CIB4 KRT7 OTOR KCNJ12 TGFA ZC4H2 ESRRB NID2 PITX3
SLC3A1 IL4 USH2A NT5C1B PSG4 SPAG6 RGS17 CSPG4 B4GALT6 PSG1 CFAP300 ATP2A3 HOXB5 SIPA1L2 SLCO1B1 ST7 DMKN WBP2NL FRMD7 LTBP4 GJB5 CDH13 MYOF COL1A1 RNF212
CFTR CHIC1 SDK1 SSTR2 SHOC1 OCA2 TUBB2B EPB41L2 PDCD11 CLSTN2 WIF1 PIGW RBM43 TNFRSF8 SHE JRKL RBFOX3 FSTL4 APOBEC3G GBP2 HLA-DQB1 SIGLEC10 TSHZ3 PSG7 CACNA2D1
PDE4A XKRX IL22RA1 TEX55 SPARC PPARG HECW1 NUP210L IRAK3 APOBEC3D MAMDC2 PGK2 ATG2B CFAP91 FANCD2OS LILRB1 ARMC3 SULF2 PLAGL1 PROS1 ANKRD45 TXNIP STK33 CCDC3 TSPYL1
HOXA9 PTPRD CRH LGI4 TRPC4 ST3GAL5 CHST9 QRFPR SERPINB5 PPM1K FOXD2 RAB32 CCDC185 TRPM4 SLITRK5 NECAB2 SLC22A4 GP2 LAMC2 CIBAR2 WNT16 PDGFRL UGT2B7 ASGR1 SCUBE3
OLFM1 KRT6A A2M CD69 PF4 UGT2B4 CCDC88A DCDC2 FABP5 KRT6B PGAP4 CEACAM1 ST6GALNAC1 SLFN13 UGT2B11 TM4SF20 EFHB CEMIP SHISAL1 LILRA1 RNF17 GLB1L3 S1PR3 CDK6 CD79B
BDKRB2 FAM184A SPTSSB GMCL1 ACMSD FGF5 RFX6 BST2 LILRA2 PCSK9 SLC46A2 SCAMP5 MSTN OR2W3 DDIT4L DEFA5 TAFA1 ETV1 WT1 DDX4 ZDBF2 HS6ST3 PPEF2 TAAR1 ECM2
THSD1 SYT13 CEP126 ADGRB3 ZNF469 SYN2 SLC6A14 TMEM154 IL2RB INSL6 AGR2 SCML2 PPFIA2 OR2L13 FOXO1 MLF1 DEFB103B LPAR4 SEMA3D ATP12A NAALAD2 SERPINA11 AMBP LUM LY6H
CCL3 ZMAT4 MARCHF4 HOXB9 OIT3 TDRD5 APOBEC3B ARMCX2 CALCA MAPRE2 PSG8 PGAP1 NT5C1B-RDH14 PRSS16 DKK3 NUDT13 MX2 ENTPD3 VSNL1 PGBD5 SPAG11B DIAPH2 AGR3 TRIM38 CNTNAP3
NR4A2 LILRA4 RFPL3 WNT2 PITPNM2 PABPC5 CCL3L3 PSG3 SLC40A1 CTTNBP2 SPAG11A GASK1A FRMPD4 CKMT1A FHAD1 GLIPR1L1 IL1A EIF5A2 MTMR11 MYO3B DSCAML1 ATP10D NEFH WFDC10A NAV2
ADGRL1 TMEM204 GRAP2 ITGA2 EMX2 SLC6A2 KCNS1 CDIN1 FAM3D ADGRF5 PRKG2 TIMP4 IGSF21 ADAMTS6 COL2A1 KRT6C LHX9 ARMCX1 MYOZ2 NXNL2 ZCCHC12 ORAI3 MAB21L4 ITLN1 UROC1
OGDHL TFF1 PXT1 AMMECR1 GALNT13 UGT2B17 SPINK4 GCH1 XCL2 DGKB CNTNAP3B HOXD1 SLC16A11 AGT CNTN4 PDPN TSGA10IP SERP2 FABP5P3 IFITM3 WFDC10B ANKRD34A IFIT1 DLK2 ASZ1
PROX1 HOXB8 CPNE8 CCRL2 ZPBP2 UNC5D BEX1 TPO NDRG2 SLCO1B7 PRRX2 RFPL1 CD207 TMEM176B CFAP54 FBN2 DAPK1 SLIT2 SLC6A3 PDGFC MSR1 B4GALNT2 ACOXL IFITM1 SLC16A5
SPRR1B

Gene set: PMC3184096-pone.0024950.s004.xls-down-regulated genes-Supplementary Table S4b List Of Down-Regulated mRNAs Identified Via Microarray Analysis
Study: PMC3184096
